# nucleic acid transmembrane transporter activity

Organism: Gallus gallus
Source: Gene Ontology annotations
Aspect: molecular function
Evidence codes: IEA electronic annotation

Enables the transfer of nucleic acids from one side of a membrane to the other. Nucleic acids are single or double-stranded polynucleotides involved in the storage, transmission and transfer of genetic information.

Genes annotated directly (1):
- SIDT2 (SID1 transmembrane family member 2): enables, IEA

Further genes annotated to more specific terms (1):
- SIDT1 (SID1 transmembrane family member 1)

Identifier: GO:0051032
Parent terms: is a nucleobase-containing compound transmembrane transporter activity; is a macromolecule transmembrane transporter activity
Child terms with annotated genes: RNA transmembrane transporter activity (2)
